GO term: negative regulation of post-embryonic development
Species: Arabidopsis thaliana
Database: Gene Ontology annotations
Description: Any process that stops, prevents, or reduces the frequency, rate or extent of post-embryonic development. Post-embryonic development is defined as the process whose specific outcome is the progression of the organism over time, from the completion of embryonic development to the mature structure.
Identifier: GO:0048581
Synonyms: down regulation of post-embryonic development; down-regulation of post-embryonic development; downregulation of post-embryonic development
Parent terms: is a regulation of post-embryonic development; is a negative regulation of developmental process; is a negative regulation of multicellular organismal process
Regulates: negatively regulates post-embryonic development
Child terms with annotated genes: negative regulation of flower development (52); negative regulation of photomorphogenesis (12); negative regulation of seed germination (26); negative regulation of short-day photoperiodism, flowering (7); negative regulation of long-day photoperiodism, flowering (15); negative regulation of thermomorphogenesis (1); negative regulation of lateral root development (10); negative regulation of stomatal complex development (7)
Aspect: biological process
Evidence codes: IMP mutant phenotype

Genes annotated directly (4):
- ABCG25 (ATP-binding cassette family G25): involved in, IMP PMID:26334616
- ABCG30 (pleiotropic drug resistance 2): involved in, IMP PMID:26334616
- ABCG31 (pleiotropic drug resistance 3): involved in, IMP PMID:26334616
- ABCG40 (pleiotropic drug resistance 12): involved in, IMP PMID:26334616

Further genes annotated to more specific terms (118):
DSEL, RGL2, MET1, MAF3, LATE, COL9, COP8, MAF1, EPF1, SUF4, AT5G60800, FIE, AT5G54360, CHAL, HST, VIP4, FYPP3, IAA8, ARP6, GPRI1, SPT, CGA1, EXO70B1, AT3G58770, MCT1,
SMP2, STH, CA1, BBX10, PUCHI, AT4G00315, SEC, AT1G36060, ARIA, TFIIS, HSC70-1, AGL31, DNF, AT5G54350, SHW1, NAC089, AT2G03500, AT1G22190, EBS, ELF8, AT5G54340, AT4G33780, AT1G55660, CRY1, ELF7,
ATC, VIP5, AT5G27880, PME3, AT4G17810, PIN6, UNE10, AT4G37295, SOM, ATSBT5.2, MYB30, AT1G18740, NUA, ELF6, MAX2, EPF2, ULT1, PIL5, TIL1, TAP46, BBX18, SGT1B, FLC, PEP, AT2G23070,
AT2G28090, ZFP8, GNC, ELF9, TFL1, VIP3, HDA9, MYB56, AGL15, AT4G04260, IDD16, HSP81-2, SPA1, EMF1, EMF2, TFL2, MAF5, SIZ1, WRKY14, AGL18, NSI, MYB93, EFS, RAV1, MAF4,
SKP2B, SVP, AT4G20350, AT1G69570, FRI, BCA4, GLK2, JMJ14, ADAP, AT5G46910, BBX28, HUA2, AT4G35160, ATX1, ABI5, BBX19, CUL4, IAA9
